Organism: Candida albicans SC5314
Source: Gene Ontology annotations
Aspect: biological process
Evidence codes: IBA biological aspect of ancestor; IEA electronic annotation

Genes annotated directly (2):
- UBR1 (E3 ubiquitin-protein ligase): involved in, IBA
- CAALFM_C402960WA (putative ubiquitin-protein ligase): acts upstream of or within, IEA | involved in, IBA

GO term: ubiquitin-dependent protein catabolic process via the N-end rule pathway
The chemical reactions and pathways resulting in the breakdown of a protein or peptide covalently tagged with ubiquitin, via the N-end rule pathway. In the N-end rule pathway, destabilizing N-terminal residues (N-degrons) in substrates are recognized by E3 ligases (N-recognins), whereupon the substrates are linked to ubiquitin and then delivered to the proteasome for degradation.
Identifier: GO:0071596
Synonyms: ubiquitin-dependent protein breakdown via the N-end rule pathway; ubiquitin-dependent protein catabolism via the N-end rule pathway; ubiquitin-dependent protein degradation via the N-end rule pathway
Parent terms: is a proteasome-mediated ubiquitin-dependent protein catabolic process
